microRNA set: ERK5 cascade (GO:0070375)
Species: Rattus norvegicus
Database: miEAA, GO Annotations indirect mature

microRNAs (2):
rno-miR-1-3p rno-miR-143-3p
